# positive regulation of deacetylase activity

Organism: Homo sapiens
Source: miEAA, miRPathDB GO Biological process mature

microRNAs (5):
- hsa-miR-125a-5p
- hsa-miR-126-5p
- hsa-miR-203a-3p
- hsa-miR-205-5p
- hsa-miR-378a-3p
